Organism: Drosophila melanogaster
Source: Alliance of Genome Resources disease annotations
Evidence codes: IEA electronic annotation

Associated genes (1):
- SecS (Sec synthetase): implicated via orthology, IEA based on SEPSECS (Hsa)

Disease: pontocerebellar hypoplasia type 2D
A pontocerebellar hypoplasia that is characterized by progressive microcephaly, profound intellectual disability, spasticity and seizure, has material basis in autosomal recessive inheritance of mutation in the SEPSECS gene.
Identifier: DOID:0060270
Synonyms: CEREBELLOCEREBRAL ATROPHY, PROGRESSIVE; PCCA; PCH2D
Parent terms: is a autosomal recessive disease; is a pontocerebellar hypoplasia type 2
